Organism: Homo sapiens
Source: Harmonizome dataset GO Biological Process Annotations
Set type: biological process
Association: gene-biological process associations from curated gene annotations
Measurement: association by literature curation

Genes (125):
ADAM8, AGER, AGT, AIM2, ALK, AMH, ANKRD42, AR, ARHGEF2, BCL10, BTK, CAMK2A, CAPN3, CARD11, CARD14, CAT, CD40, CFLAR, CHUK, CIB1, CLOCK, CLU, CTH, DDRGK1, EDA,
EDA2R, EIF2AK2, ERC1, FER, GREM1, ICAM1, IKBKB, IKBKG, IL1B, IL6, INS, IRAK1, IRAK2, IRAK3, ITGB2, KRAS, LTF, MALT1, MAP3K13, MAP3K7, MID2, MTDH, MTPN, NFKB1, NFKB2,
NFKBIA, NFKBIB, NLRC4, NLRP3, NOD1, NOD2, NPM1, NTRK1, PIDD1, PLA2G1B, PRDX3, PRKCB, PRKCH, PRKCI, PRKCQ, PRKCZ, PRKD1, PRKD2, PSMA6, PYCARD, RAB7B, RBCK1, RELA, RHEBL1, RIPK1,
RIPK2, RIPK3, RNF25, RNF31, RPS27A, RPS3, RPS6KA4, RPS6KA5, S100A12, S100A8, S100A9, SPHK1, TAB1, TAB2, TAB3, TERF2IP, TGFB1, TGFBR3, TICAM1, TIRAP, TLR2, TLR3, TLR4, TLR9, TNF,
TNFRSF11A, TNFSF11, TNFSF18, TRADD, TRAF1, TRAF2, TRAF5, TRAF6, TRIM13, TRIM14, TRIM15, TRIM22, TRIM25, TRIM32, TRIM37, TRIM38, TRIM5, TRIM52, TRIM62, TRIM8, UBA52, UBB, UBC, UBE2N, WNT5A

Gene list: positive regulation of nf-kappab transcription factor activity
Any process that activates or increases the frequency, rate or extent of activity of the transcription factor NF-kappaB. (Gene Ontology, GO_0051092)
Link: http://amigo.geneontology.org/amigo/term/GO:0051092
